regulation of mast cell activation
Gallus gallus, Gene Ontology annotations

Any process that modulates the frequency, rate, or extent of mast cell activation.

Identifier: GO:0033003
Parent terms: is a regulation of leukocyte activation
Regulates: regulates mast cell activation
Child terms with annotated genes: negative regulation of mast cell activation (3); positive regulation of mast cell activation (2)
Aspect: biological process
Evidence codes: IEA electronic annotation

Genes annotated directly (1):
- PTPRE (protein tyrosine phosphatase, receptor type E): involved in, IEA

Further genes annotated to more specific terms (5):
- CRLF2 (cytokine receptor-like factor 2)
- ENPP3 (ectonucleotide pyrophosphatase/phosphodiesterase 3)
- FER (fer (fps/fes related) tyrosine kinase)
- NR4A3 (nuclear receptor subfamily 4 group A member 3)
- PTPN6 (protein tyrosine phosphatase non-receptor type 6)
